# UTP-monosaccharide-1-phosphate uridylyltransferase activity

Organism: Mus musculus
Source: Gene Ontology annotations
Aspect: molecular function
Evidence codes: IMP mutant phenotype

Catalysis of the reaction: UTP + a monosaccharide 1-phosphate = diphosphate + UDP-monosaccharide.

Genes annotated directly (1):
- Ugp2 (UDP-glucose pyrophosphorylase 2): enables, IMP (has input beta-D-glucose 1-phosphate) PMID:32286295

Identifier: GO:0051748
Synonyms: UDP-monosaccharide diphosphorylase activity; UDP-monosaccharide pyrophosphorylase activity
Parent terms: is a uridylyltransferase activity
Child terms with annotated genes: UTP:glucose-1-phosphate uridylyltransferase activity (1)
